Organism: Mus musculus
Source: Gene Ontology annotations
Aspect: molecular function
Evidence codes: IBA biological aspect of ancestor; IDA direct assay; IEA electronic annotation; ISO sequence orthology; ISS sequence or structural similarity

Genes annotated directly (14):
- Arhgdig: enables, IDA PMID:8939998; IEA
- Ccdc88a (coiled coil domain containing 88A): enables, ISS; IEA; ISO
- Chm (CHM Rab escort protein): enables, IEA
- Chml (choroideremia-like): enables, IEA
- Eif5 (eukaryotic translation initiation factor 5): enables, IBA
- Gdi1: enables, IEA; ISO
- Gdi2: enables, IEA
- Gpsm1 (G-protein signalling modulator 1 (AGS3-like, C. elegans)): enables, IBA; ISO
- Gpsm2 (G-protein signalling modulator 2 (AGS3-like, C. elegans)): enables, IDA PMID:22952234; IBA
- Itgb1bp1 (integrin beta 1 binding protein 1): enables, ISS; IEA; ISO
- Ngb (neuroglobin): enables, ISS; IEA; ISO
- Rgs14 (regulator of G-protein signaling 14): enables, ISS; ISO; IEA
- Sesn2 (sestrin 2): enables, IDA PMID:25259925
- Sh3bp4 (SH3-domain binding protein 4): enables, ISS; IBA; IEA; ISO

Further genes annotated to more specific terms (2):
Arhgdia, Arhgdib

GO term: GDP-dissociation inhibitor activity
Prevents the dissociation of GDP from a GTPase, thereby preventing GTP from binding.
Identifier: GO:0005092
Synonyms: GDI
Parent terms: is a GTPase regulator activity
Child terms with annotated genes: Rab GDP-dissociation inhibitor activity (2); Rho GDP-dissociation inhibitor activity (3)
